Transcription factor: SOX17 (SRY-box transcription factor 17)
Species: Homo sapiens
Database: ChEA3 tissue library, urinary
Content: genes co-expressed with the factor in samples of this tissue

Co-expressed genes (300):
CPLX2, SCGB2A1, SCGB2A2, SCGB1D4, BEX5, AQP5, RP11-790I12.6, SPDEF, RP11-793H4.1, ESR1, ZNF366, PDE2A, RP11-1267H10.4, FES, LEFTY1, BMX, TFF3, FLI1, CASP12, CAMP, GLYATL2, TEK, DLL4, TM6SF1, KANK3,
PGR, CLDN5, RASIP1, RP11-704M14.2, GIMAP6, FAM43A, SHROOM4, SOSTDC1, TIE1, HHATL, CCNA1, ARHGAP31, FOXA2, RP11-53M11.5, BMP6, UGT2B11, ELAPOR1, RP11-693N9.2, GJA4, IHH, THRA, MROH2A, ANGPT2, S1PR1, GNAI2,
AFAP1L1, AC007136.1, CLEC1A, MSMP, F7, VEGFD, STAT5A, GIMAP8, PREX2, ACVRL1, WIF1, HLX, GPR17, SOHLH1, ADCY4, LMO2, HECW2, CEP295NL, HTR1B, KCNH3, ARHGEF15, CD93, DTNA, RP11-57K17.1, CALM2P2,
RAB43P1, MTRNR2L10, RPL13AP17, SCGB1D1, RP5-972B16.2, ADAMTS6, DYSF, ITGB1P1, DNAJB1P1, ATP2B2, R3HDM2P2, SP3P, SEPTIN7P7, RPL7L1P12, SEPTIN7P8, PTPRB, UROC1, MSNP1, RP11-430C1.2, B3GNT2P1, NUAK1, POGLUT2P1, ACTG1P21, PPATP1, CALCRL,
SDC4P, ACTBL2, NDUFB5P1, FLT1P1, RP11-572M11.2, POTEJ, WASF4P, PDGFB, KRT8P5, RP11-23F23.3, ZNF773, PRR13P4, CDC27P2, DHH, RP11-618I10.3, UBBP1, ARL2BPP2, MYL6P5, CALM2P3, AC079150.2, BIRC8, CLIC4P1, FLT4, MYCT1, POTEKP,
AC005795.1, RP3-393P12.1, TREML2, BMPR1AP1, CTNNA1P1, RP11-161H23.10, NOS3, VWF, TUBBP8, CSGALNACT1, BRWD1P1, FKBP1C, UBBP3, CTA-714B7.4, VEZF1P1, AL138479.3, AC069368.3, AC109631.1, RP11-379K17.2, RP11-1109M24.13, PRPF38AP1, RP3-432I18.1, AC005077.7, NPM1P6, PTP4A1P2,
RP3-323K23.3, PLA2G7, RP11-385M4.2, RP11-641A6.5, PALM2AKAP2, RBMXP4, PROSER1, RAP1AP, OR7A17, RP11-514O12.4, ITPR1, PTMAP2, ALDOAP2, KCNJ5, HNRNPH1P3, YWHAQP7, RP3-406A7.3, H4C12, DAZAP2P1, RP11-157J24.1, AC013470.6, BTBD10P1, AC111200.7, FOLH1, RP11-12A20.7,
RP11-438L7.3, DYNLL1P3, NUCKS1P1, HLA-F, SEMA3G, MTRNR2L13, NUDT4B, NUDT4P2, ACTBP11, UGT1A6, RP11-295H24.3, RP5-1166A24.1, CDV3P1, CTD-2200P10.1, XTBD1P1, RP11-96C23.12, THAP12P9, NPM1P49, MT1P3, ACTG1P17, HS6ST1P1, PDE4B, RPLP1P11, RP11-30M20.1, CTC-512J14.7,
DNAJA1P5, KRT8P10, RP11-386M24.4, H3-5, RPL34P33, RPS4XP3, RP1-182O16.1, HNRNPA1P18, RAP1BP1, CNN2P10, RP11-468N14.7, RP11-37J13.1, RGS7BP, RP11-329A14.2, RPS4XP10, PTMAP1, RANP3, RP11-492I2.1, TUBB8P9, C9orf152, RP5-837J1.1, RP11-416L21.2, RPL17P51, RP4-744I24.4, NPM1P43,
HNRNPA1P46, TUBB8P6, SERBP1P6, AC006028.11, SSX13P, RP3-437C15.1, RP11-529G21.3, RP11-229A12.2, RP11-147K6.2, HSPA1L, DPH3P1, UBBP4, FABP3P2, RP11-126D17.1, ARL6IP1P1, RP11-538P18.1, RP1-144F13.4, COP1P1, RP11-1217F2.1, AC009413.2, NPM1P52, RP11-124D2.7, CTB-95D12.1, RP11-154D3.1, RP13-75G22.1,
AC068137.13, ANP32BP3, RP11-32B5.1, RP6-218J18.2, PAX4, RP11-490K7.1, RP11-804H8.5, RP1-130L23.1, UBE2HP1, RP11-471J7.1, PLEKHA3P1, RP11-164H5.1, HMGA1P6, SH2D3C, PTMAP8, PALMD, AC009502.1, DHX9P1, RP4-803A2.1, RP11-313E4.1, RP11-548K12.2, COX6CP16, CAP1P2, EIF5P1, RPS4XP19,
CTC-471J1.10, HSP90B2P, CFL1P4, RP11-672L10.5, ALDOAP1, RPS4XP17, RPL7P5, MTND5P10, RP11-676M6.1, USP9YP21, PPP1R16B, RPL21P6, RP1-146I3.1, EEF1B2P6, CSNK1A1L, RPL21P13, MYL6P2, GALNT18, RP11-350J20.9, CACNG3, HNRNPA1P43, EIF4A1P10, VPS35P1, MAPRE1P1, PHOX2A
